Organism: Homo sapiens
Source: ChEA3 tissue library, muscle
Content: genes co-expressed with the factor in samples of this tissue

Co-expressed genes (300):
OBI1, HMGB1, ZNF512, INTS12, POLR1H, ZNF322, RNF2, MED4, AASDHPPT, GPN1, IK, RAMAC, PTENP1, TMEM128, RP11-756A22.7, PIGBOS1, CHMP4A, MRPL36, UBE2L3, RPL30, BTF3, MDP1, LARP7, SUMO2, RPL7,
TIMM9, GABARAP, TMEM256, PSMA2, ZNF57, SYNJ2BP-COX16, TMEM18, RPL23AP74, PAIP2, MAZ, SRP54-AS1, RSL24D1, ENHO, ULK4P2, RPS7, SCAMP1, UCHL3, RPL23AP1, RP3-370M22.8, C16orf46, RPL24, ANG, CKS1B, EEF2KMT, NUPR2,
TZMP1, EXO5, RPL23AP65, RPL32P9, RP11-464D20.2, SMIM26, RP11-15H20.8, ZNF232, PA2G4, RP11-108M9.5, MED27, DPH5, AP003419.11, TSTD3P, TCP10L, HPF1, UFC1, RPS3A, UBXN8, OR7E38P, DCP1A, RPSAP41, CALHM6, SMCO4, RPS10,
TMEM258, GOLGA8M, NR2E3, MYG1, RNF2P1, RP13-512J5.1, KLRA1P, RP11-134G8.6, HCG22, KCNE2, COIL, CWC15, SNAPC5, RP11-1223D19.1, MISFA, TCL1B, RP11-844P9.2, RP11-96L14.7, TMEM139, RP11-553K23.2, FAM86EP, RP11-551L14.8, PIK3R6, ZNF174, CSNK2A1,
RP11-166N6.3, NME2P1, RP5-937E21.8, RNASE3, CDIPTOSP, SUB1, PSMA2P3, TEX12, RPS27A, RPL10, RPL10A, YTHDF3, RP11-104G3.2, ENPP7P3, COMMD2, SORD2P, SMURF2P1, CSPG4P5, CSPG4P3Y, DEFB131A, RP11-727A23.1, RP11-496H1.1, MIPEPP3, ZNF816-ZNF321P, PTMAP4,
SLX1B, CSPG4P4Y, RPL15, THUMPD3, OOSP1, RNASE2, HSD3B1, RPL27, ZNF550, XX-FW81066F1.2, KRTAP5-2, RP11-330M2.4, CTD-2313N18.7, RP11-343C2.9, PSPC1P1, SFTA2, RPL13, AC025263.3, RP11-27I1.4, GLUD1P6, SULT1A2, REG3A, RP11-1223D19.2, RPS21P4, CHRM1,
CPLX3, SIGLEC22P, GS1-600G8.4, CEACAM20, C11orf97, RPL35A, OR5H5P, LSM1, ATXN7L3B, TDH, TPTE2P3, WARS2, AC144568.4, RPL32, NUS1P2, CDC23, RNF186, LMAN1L, PPP1R2P1, TRDC, CSH2, RP11-343C2.7, ATE1OSP, ESD, NKX6-2,
PGBD4P3, CTD-2285G11.1, UGT2B7, FAM187B2P, TMEM247, RP11-382B18.5, ULK4P3, UOX, HSFY2, FAM25A, CTD-2666L21.1, RP11-322E11.6, RPL22, CYP4F2, PPP1R2P6, GIMD1, ZBTB45P1, SAA2-SAA4, RPL14, CTC-459F4.6, AHCY, RP11-392E22.5, MANEAL, FAM25BP, RP11-848G14.2,
RP4-614O4.11, SNRPC, DPH3, IMPA1P1, RP11-795F19.5, MUC22, C3orf85, TRIM26BP, RP11-586K12.13, HNRNPDL, AC090774.2, EEF1DP2, TRGV3, AC004381.8, RP11-403I13.4, RP11-322N21.2, RP11-204M4.2, FKBP4, MS4A15, RP11-403P17.5, CLEC20A, AC092573.2, MRPL35P3, PSMB3, PDE4DIPP4,
RP11-111F5.5, CYP4A26P, IGHE, WHR1B, PFN1P4, OR7E101P, HNRNPCP2, RP11-262H14.11, DEFB109B, RP11-73B2.6, CASP8AP2, RP11-433C9.3, ANTXRLP1, RPL31, ZDHHC4, ZNF816, RP11-505K9.4, CYP4F25P, RP11-213G2.1, AC010547.9, RP11-763B22.3, RHOXF1P1, H3-3A, RP11-212P7.1, EIF3E,
TEX21P, XXBAC-BPG32J3.20, RNASE7, HMGB2, CENPBD1P, RP3-465N24.5, PDZK1P1, SAPCD1, RP11-346J10.2, RP11-303G3.6, RP11-146B14.1, RNY4P13, MPHOSPH10, CENPN, SMPDL3B, ERVK3-1, SNRPB2, PFN1P3, ORC3, ANKRD62P1, CELF6, RP11-15B24.3, IQCB1, AC092835.2, NUP37,
AC009120.3, AC003958.1, KRT41P, SNRPE, ATXN3L, ACMSD, DEFB109D, GLUD2, RP11-77K12.5, RP11-248C1.3, AGAP7P, RP11-182J1.14, AGAP10P, RP11-131M6.1, ZNF137P, FAM74A3, RIOX1, MT1X, YEATS4, PRSS2, E2F4, RP11-1221G12.2, NUDT7, RP11-508N22.9, HLA-DRB6

Transcription factor: ZNF22 (zinc finger protein 22)
